# ischemia

Organism: Homo sapiens
Source: Harmonizome dataset Phosphosite Textmining Biological Term Annotations
Set type: biological term
Association: protein-biological term associations by occurrence of biological term in abstracts of publications describing phosphosite on protein
Measurement: association by text-mining

A hypoperfusion of the BLOOD through an organ or tissue caused by a PATHOLOGIC CONSTRICTION or obstruction of its BLOOD VESSELS, or an absence of BLOOD CIRCULATION. (Experimental Factor Ontology, EFO_0000556)

Genes (74):
- SCN5A (sodium voltage-gated channel alpha subunit 5)
- GRIN2A (glutamate ionotropic receptor NMDA type subunit 2A)
- TTN (titin)
- EIF2S1 (eukaryotic translation initiation factor 2 subunit alpha)
- GABBR1 (gamma-aminobutyric acid type B receptor subunit 1)
- MYL9 (myosin light chain 9)
- MAPK3 (mitogen-activated protein kinase 3)
- BAD (BCL2 associated agonist of cell death)
- ACACA (acetyl-CoA carboxylase alpha)
- PRKCD (protein kinase C delta)
- NOS1 (nitric oxide synthase 1)
- PKN1 (protein kinase N1)
- SLC9A1 (solute carrier family 9 member A1)
- MAPK1 (mitogen-activated protein kinase 1)
- CAV1 (caveolin 1)
- PFN1 (profilin 1)
- DAPK1 (death associated protein kinase 1)
- DAXX (death domain associated protein)
- JUN (Jun proto-oncogene, AP-1 transcription factor subunit)
- GRIN2B (glutamate ionotropic receptor NMDA type subunit 2B)
- CREB1 (cAMP responsive element binding protein 1)
- SLC12A5 (solute carrier family 12 member 5)
- MAP2K4 (mitogen-activated protein kinase kinase 4)
- DUSP1 (dual specificity phosphatase 1)
- PDIA3 (protein disulfide isomerase family A member 3)
- RAC1 (Rac family small GTPase 1)
- DPYSL2 (dihydropyrimidinase like 2)
- MDM4 (MDM4 regulator of p53)
- ACACB (acetyl-CoA carboxylase beta)
- MYBPC3 (myosin binding protein C3)
- KDR (kinase insert domain receptor)
- GOLGA3 (golgin A3)
- MAPK10 (mitogen-activated protein kinase 10)
- RPS6KA1 (ribosomal protein S6 kinase A1)
- GABBR2 (gamma-aminobutyric acid type B receptor subunit 2)
- MAPK8 (mitogen-activated protein kinase 8)
- SYN1 (synapsin I)
- GRIN1 (glutamate ionotropic receptor NMDA type subunit 1)
- GSK3B (glycogen synthase kinase 3 beta)
- PRKAA1 (protein kinase AMP-activated catalytic subunit alpha 1)
- GJA1 (gap junction protein alpha 1)
- TNNI3 (troponin I3, cardiac type)
- PTK2 (protein tyrosine kinase 2)
- RYR2 (ryanodine receptor 2)
- PRKAA2 (protein kinase AMP-activated catalytic subunit alpha 2)
- STAT1 (signal transducer and activator of transcription 1)
- PAK1 (p21 (RAC1) activated kinase 1)
- ASIC1 (acid sensing ion channel subunit 1)
- SRC (SRC proto-oncogene, non-receptor tyrosine kinase)
- CAMK2A (calcium/calmodulin dependent protein kinase II alpha)
- NFE2L2 (NFE2 like bZIP transcription factor 2)
- NOS3 (nitric oxide synthase 3)
- RPS6KB1 (ribosomal protein S6 kinase B1)
- RAF1 (Raf-1 proto-oncogene, serine/threonine kinase)
- IRS1 (insulin receptor substrate 1)
- ATF2 (activating transcription factor 2)
- SIK2 (salt inducible kinase 2)
- CRTC1 (CREB regulated transcription coactivator 1)
- GFAP (glial fibrillary acidic protein)
- HSPA1A (heat shock protein family A (Hsp70) member 1A)
- PTK2B (protein tyrosine kinase 2 beta)
- GAPDH (glyceraldehyde-3-phosphate dehydrogenase)
- MAP3K11 (mitogen-activated protein kinase kinase kinase 11)
- DLG4 (discs large MAGUK scaffold protein 4)
- PLN (phospholamban)
- CRYAB (crystallin alpha B)
- MAPT (microtubule associated protein tau)
- GSK3A (glycogen synthase kinase 3 alpha)
- NFKBIA (NFKB inhibitor alpha)
- AKT1 (AKT serine/threonine kinase 1)
- GRIA1 (glutamate ionotropic receptor AMPA type subunit 1)
- PFKFB3 (6-phosphofructo-2-kinase/fructose-2,6-biphosphatase 3)
- STAT3 (signal transducer and activator of transcription 3)
- PPP1R1A (protein phosphatase 1 regulatory inhibitor subunit 1A)
